afatinib
Homo sapiens, DrugCentral

Targets (38):
- FRK (fyn related Src family tyrosine kinase): pKd 5.85; kinase
- ERBB3 (erb-b2 receptor tyrosine kinase 3): pKd 5.35; kinase
- ERBB4 (erb-b2 receptor tyrosine kinase 4): inhibitor; mechanism of action; pKd 8.2; kinase
- DYRK2 (dual specificity tyrosine phosphorylation regulated kinase 2): pKd 5.74; kinase
- LCK (LCK proto-oncogene, Src family tyrosine kinase): pKd 6.24; kinase
- CIT (citron rho-interacting serine/threonine kinase): pKd 5.54; kinase
- ERBB2 (erb-b2 receptor tyrosine kinase 2): inhibitor; mechanism of action; pKd 8.3; kinase
- GAK (cyclin G associated kinase): pKd 7.1; kinase
- DYRK1B (dual specificity tyrosine phosphorylation regulated kinase 1B): pKd 5.55; kinase
- RIPK2 (receptor interacting serine/threonine kinase 2): pKd 5.57; kinase
- STK10 (serine/threonine kinase 10): pKd 5.37; kinase
- CSNK1E (casein kinase 1 epsilon): pKd 5.89; kinase
- RPS6KA6 (ribosomal protein S6 kinase A6): pKd 5.51; kinase
- FLT3 (fms related receptor tyrosine kinase 3): pKd 5.85; kinase
- DYRK1A (dual specificity tyrosine phosphorylation regulated kinase 1A): pKd 6.01; kinase
- MKNK1 (MAPK interacting serine/threonine kinase 1): pKd 5.74; kinase
- MKNK2 (MAPK interacting serine/threonine kinase 2): pKd 5.8; kinase
- MAPK14 (mitogen-activated protein kinase 14): pKd 5.89; kinase
- PHKG2 (phosphorylase kinase catalytic subunit gamma 2): pKd 6.33; kinase
- MAPK9 (mitogen-activated protein kinase 9): pKd 5.68; kinase
- MET (MET proto-oncogene, receptor tyrosine kinase): pKd 5.66; kinase
- SRC (SRC proto-oncogene, non-receptor tyrosine kinase): pKd 5.55; kinase
- EPHA6 (EPH receptor A6): pKd 6.47; kinase
- MAPK10 (mitogen-activated protein kinase 10): pKd 5.7; kinase
- BLK (BLK proto-oncogene, Src family tyrosine kinase): pKd 6.66; kinase
- SLK (STE20 like kinase): pKd 5.43; kinase
- ABL1 (ABL proto-oncogene 1, non-receptor tyrosine kinase): pKd 6.64; kinase
- SBK1 (SH3 domain binding kinase 1): pKd 5.32; kinase
- EGFR (epidermal growth factor receptor): inhibitor; mechanism of action; pKd 10; kinase
- HCK (HCK proto-oncogene, Src family tyrosine kinase): pKd 5.66; kinase
- STK17A (serine/threonine kinase 17a): pKd 5.64; kinase
- PHKG1 (phosphorylase kinase catalytic subunit gamma 1): pKd 5.89; kinase
- MAP2K5 (mitogen-activated protein kinase kinase 5): pKd 5.89; kinase
- HIPK4 (homeodomain interacting protein kinase 4): pKd 6.44; kinase
- AXL (AXL receptor tyrosine kinase): pKd 5.28; kinase
- TXK (TXK tyrosine kinase): pKd 5.51; kinase
- EPHB6 (EPH receptor B6): pKd 5.51; kinase
- IRAK1 (interleukin 1 receptor associated kinase 1): pKd 6.62; kinase
